Organism: Homo sapiens
Source: Harmonizome dataset TISSUES Text-mining Tissue Protein Expression Evidence Scores
Set type: tissue
Association: protein-tissue associations from automated text-mining of biomedical literature
Measurement: association by text-mining

Genes (533):
CD34, CSF2, IL3, KITLG, LYN, SYK, EPO, EPOR, GAB2, FYN, CSF2RA, GTF2B, LAT, FLT3, CD33, JAK2, IL5, DDX42, SRC, AKT1, LCP2, THPO, FEN1, PIGA, TNF,
LAT2, FES, IL4, PDCD5, CD38, STAT6, CSF3R, PTPN11, MPL, ALOX5, IL6, PROM1, IL13, PTGS2, FCER1A, IL5RA, CMA1, ABL1, GPR156, DNAH8, ITGA5, BCL2L1, SRGN, HCK, FER,
ELP6, FN1, GSPT1, DAZAP2, CXCL12, PLA2G4A, CD19, CD7, FUT4, IL3RA, ANXA5, JAK1, VAV1, CD4, JUN, GATA2, RGMA, HDC, IL9, TRAF3IP3, HECW2, TLR4, ZHX2, STAT3, PLCG1,
FGF2, CBL, GRB2, TLR2, CNTF, MAPK8, IL1B, LGSN, IFNA1, BTK, HRH4, TGFB1, BAX, IL2, THY1, CCL3, TET2, ARAF, PSMD1, NOTCH2, KDR, CASP3, STAT1, PIK3R6, TRIM24,
F3, FCGR2B, ITGB3, AURKA, NDST2, JAK3, TIMM10, PI3, OSBPL9, TSPO, C19orf48P, CD59, CD300LF, BANF1, TKTL1, INPP5D, SHMT2, CD96, HRAS, NUDC, GATA1, MAPK14, RHBDD1, PTGS1, DYNC1I2,
KIT, TF, ABCB1, NOTCH2NLA, TP53, SH2B3, PTPN3, CD44, CD83, PLA2G2A, CD86, VWF, IL11, CRKL, VEGFA, GAB3, GFI1, TP53I3, FANCE, BCL2, ITGA2B, TAL1, PKMYT1, PRAME, ACP3,
ITGAM, TKTL2, MYD88, NCAM1, SPHK1, CBY1, PTGDS, RAC3, EGR1, EVPL, RAC1, TEK, TUBB4B, USHBP1, IGSF11, PTPRD, HBA1, MXI1, RAB27B, WIPF1, STAT5A, PTPN12, TBCB, ALPG, ALPL,
ALPP, ICAM1, CREB1, NGFR, OSM, HBA2, SRSF7, CD79A, UNC13C, ALB, PAXBP1, LTB4R2, CD9, CLEC11A, IL10, CDH5, NIM1K, B3GAT1, IRF2, CD5, AFM, IL4R, BTG1, CDH12, BCR,
SBDS, MITF, CPQ, CSF1, GPLD1, ABCC1, IL33R, CCR3, KLF1, IFRD1, TYK2, UNC13D, PLA2G1B, NUP153, SLC17A5, CSF1R, PLCL1, WT1, MCC, PNMA6A, SAA1, NOS3, PDCD11, GYPE, SPI1,
SALL4, DHX15, TNFSF10, CDKN1A, ZNF83, CHST15, PAK1, IL10RA, CSF3, RASGRP4, MN1, CXCR4, DUSP9, CD40, PLA2G6, ITGA4, PTBP3, NDRG1, TNFRSF1A, DDIT3, CCL2, CD63, RARS1, RPS19, FASLG,
NR0B2, CCR1, LIFR, TFRC, SPG7, TNFRSF17, TPSAB1, LMO2, BCL2L11, LY96, FOS, ETV1, NOTCH1, MRGPRX2, TRPM4, CTF1, TCF3, DUSP2, PLA2G10, TERT, DAPP1, GBP2, F8, CYP4F22, ACTB,
CCR5, PIK3CD, INPPL1, NRAS, IGLV9-49, MAPK3, TYROBP, MLKL, NGF, FIP1L1, NFKBIA, SOS1, RPP21, CASP8, TAX1BP1, TRAF6, ACTG1, FCER1G, APEH, CD80, FANCA, LINC00207, SNAP23, KCNN4, CCND2,
H4C2, H4C9, H4C6, H4C15, H4C4, H4C5, H4C14, H4C12, H4C1, H4C3, H4C11, H4C8, H4C16, H4C13, MGAM, IL15, TNFRSF1B, PGF, GBA1, CCR2, CROCC, BRD7, PLEK, FLT1, PDE7B,
RRAS, KLRG1, ARHGEF2, ESR1, SLC24A3, TIGIT, VCAM1, GPX7, CCND1, DAXX, FAT2, ITGAL, STAT5B, KRAS, SPN, CALCR, TAC1, WNT3A, RGS14, PTPN9, BIRC5, CTSG, CDK4, ST6GAL1, YY1,
MMP9, PLCG2, HCLS1, FANCF, SYT3, PTS, PTPRE, SUPT20H, DRC9, ABTB1, NSUN5, NOP2, LMTK1, IRAK4, AOPEP, CD70, CNTN5, SMPD2, CD52, RPS3, NUP98, BAK1, MAP2K6, TNP1, RUNX1,
GHR, JAG2, TP53INP1, KIF23, CD27, ETV6, RBL2, TNFSF13B, SHB, F9, LXN, PTPRJ, TLR7, FGR, FZD4, JUNB, TFAP2A, SKAP2, PTPRC, SSTR4, A1BG, NME1-NME2, PHYH, MYH11, LTF,
MPO, NME2, S100A8, PRDX1, LPL, CDK6, PCMT1, GPC4, AHSP, PDCD10, IL34, MECOM, SSTR1, RGS10, GP9, SUB1, ZFPM1, TRAF3, TNFAIP2, JUND, HSPH1, RPL29, EIF6, ZKSCAN7, RBM3,
S100A9, GP1BA, RBPJ, ATP11A, SSTR2, NALF2, NFIC, NFIX, NDUFA5, DHPS, KDELR1, CIRBP, PKP1, HOXB8, HADHB, TKT, TFPI, MELTF, DFFB, PRTN3, RBBP9, EGFR, CENPB, CDKN1B, PRLR,
ZC3H12D, DUSP5, IFI16, HHIP, TPRG1L, HBG2, PXN, KRIT1, CCM2, BCL2A1, PDGFRB, FGF4, ATP5PO, IGHV3-30, ZBTB48, CEBPZ, CBR3, PAG1, WASH7P, CPA3, ULBP2, HSF1, CDKN2B, WASHC1, PCDH1,
ITGA3, ZC3H12A, FCGR3A, GCH1, CHST11, WASH6P, E2F6, POLM, SPRED1, CNTFR, DLK1, TUBB2A, JAG1, BIRC3, TNFSF11, NPM1, FUT1, HOXD9, MAN2C1, TPH1, MBTPS1, S1PR2, SLC25A3, F7, ITGB8,
SNORA29, SELP, ATG3, CCND3, PTPN1, ITGB6, STXBP2, RAB27A, THBS4, PIAS4, ULBP1, TAGLN2, TGFB2, PTGIS, GAP43, IFNB1, CDH2, PLSCR1, MEGF6, MMP2, PPARG, ERBB4, GLIS2, EIF2AK2, SPRY1,
ITGB7, NFAT5, BLM, TXN, GATA4, DOK1, IGHV4-34, TRIM27

Gene list: bone marrow cell line
